shell part of the anterobasal nucleus
Mus musculus, Enrichr library Allen Brain Atlas

Set type: genes expressed above or below the brain average in a brain structure
Resource: http://www.brain-map.org/

Up-regulated or higher (301):
Abcc9, Abcg2, Accs, Acp2, Actbl2, Actl7b, Adat2, Adgrg6, Adi1, Akr1b10, Aldh1l2, Alkbh3, Amacr, Amhr2, Angel2, Angpt1, Ano1, Ap4m1, Apoc4, Appbp2, Arg1, Arhgap22, Arl6, Arpc1b, Art4,
Asb9, Aspdh, Aspn, Atg10, Atg7, Avp, Baiap2l1, Baiap2l2, Bcs1l, Bet1, Bik, Birc5, Bpifa2, Brd3, Btn1a1, Bub1, C10ORF10, C11ORF85, C19ORF47, C6ORF211, C8ORF37, Camp, Casp8, Castor1, Cav1,
Ccn4, Ccnb1, Ccs, Cd320, Cdhr2, Cdk20, Cfd, Chpt1, Ciao3, Cideb, Cldn22, Cldn6, Cldn7, Cln3, Cmtm3, Cmtm7, Cmtm8, Col5a2, Cpa1, Crabp2, Crip1, Cul7, Cwc15, Cxcl13, Cpn1,
Cyp1b1, D2hgdh, Dapk2, Dcxr, Ddx39b, Ddx55, Dhrs7c, Crp, Dnase2a, Dpep1, Dpyd, Dusp19, Eaf2, Ears2, Edaradd, Emcn, Emp3, Eno4, Erlin2, Ern1, Esyt3, F3, Fam53a, Fank1, Fasl,
Fastkd5, Fbxl12, Fbxl4, Fbxo32, Fbxo8, Fcgr2b, Fezf1, Frg1, Fzd6, G3bp1, G6pc1, Gba1, Gcnt1, Gk2, Glod5, Gpr62, Grap2, Gsta3, Gtf2a2, Gtf2h1, Guf1, Hacl1, Haus4, Hck, Hdc,
Hemgn, Hormad1, Hoxd10, Hsf2, Htr3b, Hyal1, Ifit1bl2, Ifitm3, Ifrd2, Igf2bp1, Il13ra1, Il17b, Il2rg, Insl5, Ints9, Irf1, Islr, Jag1, Kif18a, Kiss1r, Kprp, Krt14, Lair1, Lamb2, Lat,
Lgals2, Lman1l, LOC81691, Lox, Lrrc40, Lrrc42, Lsm2, Ly86, Magt1, Marco, Marveld3, Masp2, Matn1, Mcm4, Mettl21a, Mfsd6l, Mgarp, Miox, Mlana, Mlc1, Mpg, Mpo, Mrgprx2, Mtmr10, Muc13,
Myl12b, Myo1f, Mypn, N4bp2l1, Nadsyn1, Naga, Nek5, Nfil3, Nipsnap3a, Nlrx1, Nr5a1, Nup42, Nupr1, Or4b1, Or4k1, Or56a4, Oxnad1, Oxt, P2rx2, Pacrgl, Pafah2, Pah, Pard6g, Pcdhb14, Pcdhb2,
Pdia2, Pdik1l, Peg10, Peli2, Ggt1, Pgr, Phospho2, Pkd1l1, Pkhd1, Pla2g4a, Plpp2, Plscr1, Pmch, Polr2c, Prkg2, Prmt6, Pxk, Qpct, Qrfp, Ralgps2, Rbbp8, Rbbp9, Rbmx2, Rbpms, Rgs3,
Ripk3, Rnase10, Rnase4, Rnf138, Rnf170, Rsu1, Rwdd2b, Sardh, Scara5, Sectm1b, Serp1, Serping1, Wbp4, Sft2d2, Shq1, Slamf9, Slc13a1, Slc17a2, SLC22A24, Slc24a1, Slc25a24, Slc25a32, Slc28a2, Slc47a1, Slc4a1,
Slc5a11, Slc5a2, Slc67a2, Slc6a18, Slc6a6, Smc4, Smpd2, Spint1, Spon2, Spz1, Srpx, Stag1, Stat5b, Tapbpl, Tasp1, Tex28, Thap2, Tmem121, Tmem150b, Tmem161b, Tmem176a, Tmem179b, Tmem190, Tmem219, Tmem220,
Tmem239, Tmem38b, Tmprss11d, Tnfrsf17, Tnk1, Tnrc6a, Trim27, Trim28, Trim39, Trim50, Triml1, Ube2t, Unc119, Ung, Vat1, Vma22, Vps11, Vps13c, Vtn, Vwa1, Zan, Zc3h8, Zfp128, Zfp518a, Zfp672,
Zscan10

Down-regulated or lower (300):
Abcg1, Abtb1, Acot13, Acsl3, Adrm1, Aff3, Ak2, Akr1e1, Amd1, Ankrd52, Apbb3, Aplp2, App, Arhgef3, Arl3, Asb13, Atg3, Atp5f1a, Atp5f1c, Atp5mc3, Atp5mg, Atp5mk, Atp6v1c1, Bltp3b, BOD1L1,
Bphl, Brsk1, C11ORF87, C1ORF43, C3ORF67, C5ORF34, C6ORF136, Cadm4, Caskin1, Cby1, Ccdc159, Ccdc92, Ccni, Ccnt2, Ccpg1, Cd34, Cdc16, Cdk16, Cel, Cept1, Chat, Cisd1, Clasp1, Clpp, Cltc,
Cox5a, Cox6a1, Cramp1, Creld1, Csde1, Ctbp1, Cttn, CYP2C18, Dazap2, Dcaf11, Dctn3, Ddx1, Ddx17, Ddx18, Dgkq, Dhx36, Dlst, Dnaja2, Dnajc27, Dnm1, Dock9, Dusp11, Dync1li2, Eef2, Eif1ax,
Eif2ak2, Eif2ak4, Eif3g, Elac2, Elp1, Ercc1, Fbxo7, Fgf12, fh, Fxr1, Gas6, Gde1, Ggnbp2, Gigyf1, Glrb, Got1, Got2, Gpat4, Gpatch8, Gpcpd1, Grb14, Grem1, Grsf1, Gspt1, Gtf2f1,
H1f0, Higd2a, Hsd17b7, Hspd1, Htatsf1, Hyou1, Iffo1, Ift88, Igfbpl1, Ip6k1, Ipo7, Iqcb1, Jdp2, Kansl2, Kcna2, Kcnc1, Kctd20, Kdm1a, KIAA1467, Kif3c, Klhl4, Kpnb1, Krt12, Krt222, Dld,
Lmbrd2, Lmo4, Lonp1, Lrrc59, Lzts2, Pcm1, Mbd3, Mcoln1, Mgat3, Mix23, Mrfap1, Mrpl13, Mrpl37, Mrps18a, Mrtfb, Mtmr7, Mtrex, Myo18a, Nat8l, Nckipsd, Ndrg4, Ndufv1, Necap1, Nfe2l1, Nipsnap1,
Nme2, Nmnat2, Nprl3, Nsmce2, Ntaq1, Ocln, Ogfod2, Ola1, Opcml, Osbp, Pank4, Pcgf3, Pdap1, Pdha1, Pdhx, Pdss1, Pfkm, Pgk1, Pik3c3, Pisd, Plbd2, Plekha5, Plekhm2, Plxnb3, Polb,
Pomp, Ppm1a, Ppp1r18, Ppp1r1b, Ppp2cb, Ppp5c, Preb, Prep, Prepl, Psmb6, Psmc1, Psmc2, Psmd7, Psme4, Ptchd1, Ptpn9, Purb, Pygo1, Rab11fip5, Rab1a, Rab3gap2, Rab6b, Rad23b, Ralgapb, Raph1,
Rbm45, Rbm5, Rcbtb1, Rhot1, Ric8a, RNF113A, Rnf34, Rnf6, Rpgrip1, Rragb, Rrn3, Sbds, Scn8a, Sdhb, Septin10, Septin3, Sf3b4, Sgpl1, Shroom2, Sik2, Slc25a27, Slc25a3, Slc25a36, Slc2a1, Slc2a6,
Slc35b4, Slc4a3, Slc71a2, Smchd1, Smyd2, Snapc3, Sncb, Snph, Snrk, Snx14, Snx32, Acat2, Spop, Srm, Srpk2, Srxn1, St13, St3gal5, Stk11, Stk35, Strn3, Stxbp5l, Sucla2, Sugt1, Surf1,
Tank, Tbc1d7, Tbcd, Tcf25, Timm23, Tk2, Tle5, Tmbim1, Tmem127, Tmem25, Tmem33, Tmem50b, Tmem59, Tmem98, Tmub2, Tob1, Tpi1, Tpr, Trappc8, Trim23, Trim37, Ttc19, Ttyh3, Tubb3, Tulp1,
Txndc16, Ube2l3, Unc80, Uqcrfs1, Usp28, Usp36, Usp7, Vps25, Wars1, Wdtc1, Wnk2, Xrn2, Ywhag, Ywhah, Ywhaq, Ywhaz, Zdhhc5, Zfp462, Zfp609, Zfp639, Zfp91, Zmat4, ZNF23, ZNF398, Zranb1
